ionotropic glutamate receptor complex
Homo sapiens, Harmonizome dataset COMPARTMENTS Curated Protein Localization Evidence Scores

A multimeric assembly of four or five subunits which form a structure with an extracellular N-terminus and a large loop that together form the ligand binding domain. The C-terminus is intracellular. The ionotropic glutamate receptor complex itself acts as a ligand-gated ion channel; on binding glutamate, charged ions pass through a channel in the center of the receptor complex. (Gene Ontology, GO_0008328)

Set type: cellular component
Association: protein-cellular component associations by integrating evidence from manual literature curation
Measurement: association by literature curation

Genes (48):
GRIN1, GRIN2B, GRIN2A, CACNG7, GRIN3A, GRIN3B, CACNG3, CACNG8, CNIH3, GRIA4, GRIA2, GRIA1, CACNG5, CNIH2, SHISA9, CACNG4, GRIA3, CACNG2, GRID2, GRIN2D, GRID1, PTK2B, DLG4, GRIK1, GRIK2,
GRIK3, GRIK4, GRIK5, GRIN2C, PORCN, SHISA6, ABHD12, VWC2L, VWC2, DLG3, ABHD6, NLGN1, NRN1, SACM1L, NETO2, NETO1, SHANK1, CPT1C, OLFM1, OLFM2, OLFM3, EPS8, LRRTM4
